# Horseshoe Kidney

Organism: Homo sapiens
Source: Harmonizome dataset DisGeNET Gene-Disease Associations
Set type: disease
Association: gene-disease associations curated from genetic association studies
Measurement: genetic association by data aggregation from genome-wide association and other genetic association studies

A connection of the right and left kidney by an isthmus of functioning renal parenchyma or fibrous tissue that crosses the midline. (Human Phenotype Ontology, HP_0000085)

Genes (51):
ADAMTS3, SMUG1, DYNC2LI1, GREB1L, PORCN, FANCD2, HRAS, KRAS, SEMA3E, FANCA, MNX1, STRA6, ESCO2, THOC6, NRAS, SSR4, SON, SRY, CCBE1, PBX1, HNF4A, CFAP418, GJB2, CHD7, RARB,
FANCC, SC5D, CD96, TSC2, HMGA2, SNRPB, FANCE, FANCI, MYRF, LEMD3, RBM8A, RBM10, DSTYK, FAT4, POR, DKC1, SALL4, PACS1, HNF1B, FGFR2, EGFR, TCTN3, CCNQ, HNRNPU, SMOC1,
WT1

Link: https://www.disgenet.org/browser/0/1/0/C0221353
